# phenylacetaldehyde dehydrogenase (NAD+) activity

Organism: Escherichia coli K-12
Source: Gene Ontology annotations
Aspect: molecular function
Evidence codes: IBA biological aspect of ancestor; IDA direct assay; IEA electronic annotation

Catalysis of the reaction: 2-phenylacetaldehyde + H2O + NAD+ = 2-phenylacetate + 2 H+ + NADH.

Genes annotated directly (1):
- feaB (phenylacetaldehyde dehydrogenase): enables, IDA PMID:16731973; IDA PMID:9109378; IEA; IBA

Identifier: GO:0008957
Parent terms: is a aldehyde dehydrogenase (NAD+) activity
